GOBP_ADENYLATE_CYCLASE_INHIBITING_G_PROTEIN_COUPLED_RECEPTOR_SIGNALING_PATHWAY
Mus musculus, MSigDB 2026.2.Mm, GO biological process

adenylate cyclase-inhibiting G protein-coupled receptor signaling pathway

Exact source: GO:0007193

Members (114):
- Adcy5 (adenylate cyclase 5)
- Adgrg3 (adhesion G protein-coupled receptor G3)
- Adgrg6 (adhesion G protein-coupled receptor G6)
- Adora1 (adenosine A1 receptor)
- Adora3 (adenosine A3 receptor)
- Adra2a (adrenergic receptor, alpha 2a)
- Adra2b (adrenergic receptor, alpha 2b)
- Adra2c (adrenergic receptor, alpha 2c)
- Adrb2 (adrenergic receptor, beta 2)
- Adrb3 (adrenergic receptor, beta 3)
- Akap12 (A kinase anchor protein 12)
- Akap5 (A kinase anchor protein 5)
- Apela (apelin receptor early endogenous ligand)
- Apln (apelin)
- Aplnr (apelin receptor)
- App (amyloid beta precursor protein)
- C3ar1 (complement component 3a receptor 1)
- C5ar1 (complement component 5a receptor 1)
- Casr (calcium-sensing receptor)
- Chlsn (cholesin)
- Chrm1 (cholinergic receptor, muscarinic 1, CNS)
- Chrm2 (cholinergic receptor, muscarinic 2, cardiac)
- Chrm3 (cholinergic receptor, muscarinic 3, cardiac)
- Chrm4 (cholinergic receptor, muscarinic 4)
- Chrm5 (cholinergic receptor, muscarinic 5)
- Cort (cortistatin)
- Cxcl12 (C-X-C motif chemokine ligand 12)
- Cxcr4 (C-X-C motif chemokine receptor 4)
- Drd2 (dopamine receptor D2)
- Drd3 (dopamine receptor D3)
- Drd4 (dopamine receptor D4)
- Edn1 (endothelin 1)
- Ednra (endothelin receptor type A)
- Ffar3 (free fatty acid receptor 3)
- Flna (filamin, alpha)
- Fpr2 (formyl peptide receptor 2)
- Fpr3 (formyl peptide receptor 3)
- Fshr (follicle stimulating hormone receptor)
- Gabbr1 (gamma-aminobutyric acid type B receptor subunit 1)
- Gabbr2 (gamma-aminobutyric acid type B receptor subunit 2)
- Gm45837
- Gnai1 (G protein subunit alpha i1)
- Gnai2 (G protein subunit alpha i2)
- Gnai3 (G protein subunit alpha i3)
- Gnao1 (guanine nucleotide binding protein, alpha O)
- Gnaz (guanine nucleotide binding protein, alpha z subunit)
- Gpr146 (G protein-coupled receptor 146)
- Gpr15 (G protein-coupled receptor 15)
- Gpr15lg (G protein coupled receptor 15 ligand)
- Gpr176 (G protein-coupled receptor 176)
- Gpr35 (G protein-coupled receptor 35)
- Gpr37 (G protein-coupled receptor 37)
- Gpr37l1 (G protein-coupled receptor 37-like 1)
- Grik3 (glutamate receptor, ionotropic, kainate 3)
- Grm1 (glutamate receptor, metabotropic 1)
- Grm2 (glutamate receptor, metabotropic 2)
- Grm3 (glutamate receptor, metabotropic 3)
- Grm4 (glutamate receptor, metabotropic 4)
- Grm5 (glutamate receptor, metabotropic 5)
- Grm6 (glutamate receptor, metabotropic 6)
- Grm7 (glutamate receptor, metabotropic 7)
- Grm8 (glutamate receptor, metabotropic 8)
- Hcar1 (hydrocarboxylic acid receptor 1)
- Hrh3 (histamine receptor H3)
- Hrh4 (histamine receptor H4)
- Htr1a (5-hydroxytryptamine (serotonin) receptor 1A)
- Htr1b (5-hydroxytryptamine (serotonin) receptor 1B)
- Htr1d (5-hydroxytryptamine (serotonin) receptor 1D)
- Htr1f (5-hydroxytryptamine (serotonin) receptor 1F)
- Htr4 (5 hydroxytryptamine (serotonin) receptor 4)
- Htr5a (5-hydroxytryptamine (serotonin) receptor 5A)
- Htr5b (5-hydroxytryptamine (serotonin) receptor 5B)
- Insl3 (insulin-like 3)
- Itgb3 (integrin beta 3)
- Lpar1 (lysophosphatidic acid receptor 1)
- Marco (macrophage receptor with collagenous structure)
- Mchr1 (melanin-concentrating hormone receptor 1)
- Mrgprb1 (MAS-related GPR, member B1)
- Mrgprb2 (MAS-related GPR, member B2)
- Mrgprd (MAS-related GPR, member D)
- Mrgprx1 (MAS-related GPR, member X1)
- Mtnr1a (melatonin receptor 1A)
- Nmur1 (neuromedin U receptor 1)
- Nmur2 (neuromedin U receptor 2)
- Npb (neuropeptide B)
- Npr3 (natriuretic peptide receptor 3)
- Npy (neuropeptide Y)
- Npy1r (neuropeptide Y receptor Y1)
- Npy2r (neuropeptide Y receptor Y2)
- Opn3 (opsin 3)
- Opn4 (opsin 4 (melanopsin))
- Oprd1 (opioid receptor, delta 1)
- Oprk1 (opioid receptor, kappa 1)
- Oprl1 (opioid receptor-like 1)
- Oprm1 (opioid receptor, mu 1)
- Oxtr (oxytocin receptor)
- P2ry1 (purinergic receptor P2Y, G-protein coupled 1)
- P2ry12 (purinergic receptor P2Y, G-protein coupled 12)
- Palm (paralemmin)
- Prkaca (protein kinase, cAMP dependent, catalytic, alpha)
- Prmt5 (protein arginine N-methyltransferase 5)
- Psap (prosaposin)
- Psapl1 (prosaposin-like 1)
- Ptgdr2 (prostaglandin D2 receptor 2)
- Ptger4 (prostaglandin E receptor 4 (subtype EP4))
- Rgs2 (regulator of G-protein signaling 2)
- Ric8a (RIC8 guanine nucleotide exchange factor A)
- Rxfp2 (relaxin/insulin-like family peptide receptor 2)
- S1pr1 (sphingosine-1-phosphate receptor 1)
- S1pr3 (sphingosine-1-phosphate receptor 3)
- Smo (smoothened, frizzled class receptor)
- Sstr2 (somatostatin receptor 2)
- Sstr5 (somatostatin receptor 5)
- Taar1 (trace amine-associated receptor 1)
